Relations of Homo sapiens ANP32CP in curated interaction databases, through Pathway Commons

ANP32CP interacts with APEX1 (HPRD) [PMID 12524539]; FOXB1 (IntAct/BioGRID) [PMID 25609649]; FOXE1 (IntAct/BioGRID) [PMID 25609649]; FOXL2 (IntAct/BioGRID) [PMID 25609649]; H2AX (BioGRID) [PMID 28242625]; PTPN2 (BioGRID) [PMID 27432908]; TRAPPC5 (BioGRID) [PMID 33961781].